pyridoxal 5'-phosphate biosynthetic process
Xenopus tropicalis, Gene Ontology annotations

The chemical reactions and pathways resulting in the formation of pyridoxal phosphate, pyridoxal phosphorylated at the hydroxymethyl group of C-5, the active form of vitamin B6.

Identifier: GO:0042823
Synonyms: active vitamin B6 biosynthesis; active vitamin B6 biosynthetic process; pyridoxal phosphate anabolism; pyridoxal phosphate biosynthesis; pyridoxal phosphate formation; pyridoxal phosphate synthesis
Parent terms: is a vitamin B6 biosynthetic process; is a pyridoxal 5'-phosphate metabolic process; is a aldehyde biosynthetic process; is a organophosphate biosynthetic process
Child terms with annotated genes: pyridoxal 5'-phosphate salvage (1)
Aspect: biological process
Evidence codes: IBA biological aspect of ancestor

Genes annotated directly (1):
- pnpo (pyridoxamine 5'-phosphate oxidase): involved in, IBA

Further genes annotated to more specific terms (1):
pdxk
